Organism: Homo sapiens
Source: MSigDB 2026.2.Hs, GO biological process

Members (203):
AANAT, ADA, ADCY1, ADORA1, ADORA2A, ADRB1, AGRP, AHR, ASS1, ATF4, ATF5, ATG7, ATOH7, BDNF, BECN1, BHLHE40, BHLHE41, BLOC1S6, BMAL1, BMAL2, BTBD9, BTRC, C3orf70, CARTPT, CAVIN3,
CCAR2, CDK1, CHRNB2, CIART, CIPC, CLDN4, CLOCK, CREB1, CRH, CRTC1, CRY1, CRY2, CSF2, CSNK1D, CSNK1E, CUL1, DDB1, DRD2, DRD3, DRD4, DYRK1A, EGR1, EGR3, ELOVL4, EP300,
EZH2, F7, FBXL21P, FBXL3, FBXW11, FBXW7, FXR1, GFPT1, GHRH, GHRHR, GHRL, GNA11, GNAQ, GPR157, GPR176, GSK3B, HCRTR2, HDAC1, HDAC2, HDAC3, HEBP1, HNF4A, HNRNPD, HNRNPU, HTR7,
HUWE1, ID1, ID2, ID3, ID4, IGF1, IMPDH2, JUND, KAT5, KCNA2, KCND2, KDM2A, KDM5A, KDM8, KLF10, KLF9, KMT2A, LEP, LGR4, MAGED1, MAGEL2, MAPK10, MAPK8, MAPK9, MC3R,
METTL3, MTA1, MTNR1A, MTNR1B, MTOR, MTTP, MYBBP1A, MYCBP2, NAMPT, NCOA2, NCOR1, NDUFA9, NFIL3, NFILZ, NGF, NGFR, NKX2-1, NLGN1, NMU, NOCT, NONO, NOS2, NPAS2, NPS, NR0B2,
NR1D1, NR1D2, NR1H3, NRIP1, NTRK1, NTRK2, NTRK3, NUDT12, OGT, OPN3, OPN4, OPN5, PARP1, PASD1, PDE6B, PER1, PER2, PER3, PIWIL2, PLN, PML, PPARA, PPARG, PPARGC1A, PPP1CA,
PPP1CB, PPP1CC, PRKAA1, PRKAA2, PRKCG, PRKDC, PRMT5, PROKR1, PROKR2, PROX1, PSPC1, PTEN, PTGDS, PTGER1, RAI1, RBM4, RBM4B, RBX1, RELB, ROCK2, RORA, RORB, RORC, RPE65, SCN10A,
SCN11A, SCN9A, SFPQ, SIAH2, SIK1, SIN3A, SIRT1, SIRT6, SKP1, SLC6A4, SPSB4, SREBF1, SRRD, SUV39H1, SUV39H2, TARDBP, THRAP3, TIMELESS, TNF, TNFRSF11A, TOP1, TOP2A, TP53, UBE3A, USP2,
USP7, USP9X, ZFHX3

Set: GOBP_CIRCADIAN_RHYTHM
circadian rhythm
Exact source: GO:0007623
